# NIM1K (NIM1 serine/threonine protein kinase)

Organism: Homo sapiens
Source: KEA3, STRING library
Content: functional partners from STRING

Associated proteins (1181):
AXL, WDR27, HDAC4, ATP2C1, CDK17, PRKAB2, CIT, CETN1, TNS4, MAPKAPK2, CHP1, OPHN1, STK39, PPM1G, CDK3, WEE2, CALML6, PPP1R27, CSNK1D, TRIM23, STK17B, ANKFY1, ANKDD1A, DNAJC6, PRKCQ,
MUSK, AK9, CALM1, LCK, CCDC152, BARD1, PPP1R7, RAB11A, DRC3, HDAC3, BMPR2, EPHA1, PCDH17, NTRK3, CIB2, CCNC, ANKRD53, EPHA10, CABP2, ULK3, ARF6, CCDC144A, CABP7, GPI, TFR2,
RALYL, KCNIP1, FES, ISG15, PPP3CA, USH1G, ANKRD62, ANKRD36, ATP1A1, TRA2B, EPHB1, UACA, YTHDF3, CTHRC1, FBXL6, MAMDC4, BMPR1A, HNRNPDL, ACSL6, PDE6A, EDF1, NEK3, UBB, NFKBIA, ARF5,
ARL15, EFCAB3, FAU, RIMS2, TBK1, ANKRD30A, DMRT3, MYL11, ANKRD44, CNBD2, MAP2K6, MAP3K7, HSF2, PTK7, CTTNBP2, ANKRD37, CDKL2, TSSK1B, LRRC56, MCM9, CDC14A, RHOF, ANKRD50, ANKMY2, ANKRD6,
PTCH1, AK4, HNRNPCL1, RRM2, ARL3, PHF2, OCIAD1, HNRNPA2B1, WDR13, RPTOR, ATG4D, ARRDC2, MAPKAPK3, RHOH, UBBP4, ATP8B3, ASB18, ANKRD35, HNRNPA0, ACVR2B, KDM2B, PPP1CB, ATP10D, PPP2CA, RALY,
CSNK2A1, SLC2A12, SSH1, EPHB4, BMX, STK38L, ANKRD16, PRCP, ANKRD22, DNAJA1, ANKRD2, TYRO3, ARL5B, PNPLA6, MAP3K9, ARL6, DNAJC27, CEP97, MAP2K1, ALK, ATP12A, RAD9A, ANKRD54, MAPK8, ANKRD36C,
PPFIA2, DUSP3, WDR49, SYNJ2, DUSP6, IRAK3, TANC1, DAPK3, FARP1, WDR5, RABL2A, HNRNPA1L2, MLKL, ASB11, SLC2A13, MAP3K8, ARL14, MAPK1, AURKB, SEPTIN3, CDKL1, NUP155, JAK2, ATP2A3, ATG4C,
HNRNPC, CDKL4, DPEP1, PSKH2, GABPB1, C10orf67, HNRNPCL2, SGK2, EPHA4, RAD54B, PRKAR1B, MAGEA2B, PNCK, FOXA3, PDE8A, PCSK9, GUCA1C, RAP1B, RHOG, MKNK2, GPN2, NFKBIZ, CYCS, MAP3K20, AURKA,
AMBRA1, DUSP13B, RHOA, ATG4B, STXBP1, PLD5, MYLK4, EPHA8, STAC3, AK7, EFCAB11, RNASEL, AK8, RET, RHOV, SRMS, ADAT1, ATP2C2, CCNI2, USP32, RCC1, HDAC9, MAPK9, FARP2, HDAC7,
DAZL, ANKRD61, WDR59, FEM1C, GSK3A, WSB1, CCNE1, ARL4D, PARP6, CAMK2G, LACTB, ANKRD49, ARRDC5, TNS1, WDR88, PPP6C, DUSP22, MPHOSPH8, LRRC46, ROCK2, RHOQ, ANKRD10, NRARP, NAP1L6P, RIOK1,
RAC3, ACVR1B, RHBDL3, RNF20, INSRR, ROR1, SLIRP, MYL12A, TGFBR2, PPEF1, BMP3, ANKRD17, CDC25B, AURKC, UBD, RASL10B, PRKAR2B, HCK, IRAK1, RHOBTB2, SPATA18, IGFBP4, CDK5, PPP3CB, GEM,
BTK, ARRDC1, PPTC7, ITGA2, DNAJA2, SPTSSB, KRAS, PRKX, PDE2A, FAHD1, ACACA, ASB12, HRAS, PAK2, KLHDC2, PP2D1, DUSP12, PPP3R1, PDP1, BRSK1, ERP27, PLA2G4D, ARL5A, RASL12, AKT3,
ATP10B, MAP3K19, DUSP5, REV1, MYL6, PPP1CA, EXOC7, SSH3, LRRC49, RERG, MYL5, ASB10, DAPK2, ACVRL1, FBXL15, CABP4, XRN1, YWHAH, ERN1, PTK6, PPP4C, RAB39B, SNX4, CALM2, ILKAP,
ALDOC, ANK2, ANKRD30BL, DUSP19, PARP8, MTOR, ATP1A4, NFYC, ANKRA2, KDM7A, RHOT2, SOX13, STYX, CASKIN2, BCL3, RAP1A, FOXA2, WSB2, ATP4A, RGS3, LIMK1, RAP2B, RAD1, ANKRD20A3P, PPM1B,
OCM, POLI, ARHGAP42, PHF8, ATP6V1A, JAK3, PIDD1, IGF1R, RALA, PPP3CC, FAAH2, TESK1, EPHA2, PKN1, ATG4A, PRKCE, ATP11B, MOS, SNX2, DNAAF1, AK3, SBDS, HDAC2, MET, CDK18,
PRKCZ, PPP1R12C, RAB14, TRNAU1AP, RAPGEFL1, RASL11A, ANKK1, MIB1, KLHDC10, VIPR1, ADAMTS12, MAST1, PPP1R16A, RND1, GUCA1A, BMPR1B, STRADA, ARAF, SHANK2, FOXA1, CDKN2B, HAO2, CLXN, MAP3K14, ARL4C,
PRKAG1, TGFA, FBXL17, CCNO, LONRF2, SHANK1, GNAI3, LRRK2, MCM2, TXNRD1, ANKS1B, EMC1, NTRK2, SEPTIN7, ANKRD63, ANKDD1B, DHRS7, TPTE, SLIT3, ARHGAP10, MAPK13, ATP8A2, ULK2, RPS6KB1, DUSP15,
PRKAR1A, KIDINS220, ANKS4B, RASL10A, CALN1, PLCL2, NSMAF, PDE6B, FRK, MOK, UBC, AMN1, DMRT1, MAPK14, ANKRD52, TRIM8, PPP2R2B, CIB4, LRRCC1, FKBP1B, INPP4A, SOX6, ERN2, CCNP, PHLPP2,
ASPNAT, RHEBL1, HNRNPA3, ANKAR, MYL12B, CCNB3, RPS6KB2, CDC14B, NFKB2, TSSK3, MYL3, ACTC1, WDR38, HNRNPD, ANK3, HSF4, ACSL3, NFKBIB, SOX9, ARL10, TBC1D2B, RHOB, EPHA7, DUSP28, SRPK3,
ARL5C, WDR5B, STYXL2, PPP2R5E, EXOC3, ZBTB35, WDR31, RIPK4, RABL2B, MAP2K3, HIP1R, EPM2A, NAP1L1, YWHAG, CCNB2, SGK3, STYXL1, MYL2, TSKS, PASK, FLCN, MAP3K1, PRKAB1, RHOD, RIT2,
SPATA6, RRM2B, CYP17A1, MALRD1, PI4KA, ABL1, CAMK4, VAC14, PPP1R16B, MAPK12, FTH1, RCVRN, ATR, MOCS2, ACVR1, MYL7, SLIT1, CDK4, FTMT, HNRNPAB, XRCC6, EIF4H, RIMS1, NAP1L4, PPP2R2D,
TTC28, SH3PXD2B, PLRG1, CDK12, KANK3, RAP2A, ITPR1, DCAF11, CCNG2, TNKS2, STK4, ASB3, STK38, YWHAQ, ANKRD18B, SNCAIP, RAI14, MYL4, FANK1, PPIC, SLC2A10, HUS1, IKBKE, STK32B, RASD2,
RAB39A, PIK3CD, PPP2CB, TNKS, ACACB, STK3, ZFAND4, MYO3A, RAB2B, SRC, ASB6, CDK14, CAMK1G, SRSF12, CIRBP, PAAF1, CDK15, ANKRD18A, DNAAF11, DIRAS3, SMG1, CALB1, PSKH1, ASAH2B, SFN,
PAK4, PKDCC, MRPL44, YTHDF2, GDF2, EFCAB7, DUSP29, ATP2A1, BIRC6, HDAC1, RABEPK, LRRC61, STK25, HACE1, RAB11B, RHOT1, HDAC11, ESPNL, ABCD2, LYN, PPM1F, DPEP3, MTPN, SGK1, ACSL4,
DMPK, NEK2, ARF3, TRHDE, HASPIN, HPCAL4, CHRAC1, SRPK1, INVS, ANKRD46, CDKN2C, CERKL, NFKBID, GPM6A, TGFBR1, RHOU, NRBP1, PTGER4, HDAC6, ARL17A, CDR2, ACSM2B, RHOJ, KANK1, DUSP2,
CCNA2, DUSP7, TESK2, PNPLA7, MAP2K7, MED21, SNX1, DEGS2, ANKRD30B, CSK, PIK3C2B, NRAS, SCGN, CDKN2A, FGF18, DROSHA, NPR1, PIK3C2A, HARS2, HSDL2, F2R, ATP8A1, ANK1, ASB1, TPD52L3,
SURF6, STXBP2, ANKRD65, ADAMTS7, MAP3K21, TANC2, PRKDC, EIF4B, SNRK, YES1, SPTSSA, SRPK2, ADAMTSL1, PRKCD, FEM1B, CDKN2D, CDK13, ANKRD42, ARHGAP32, CAMKK2, IYD, SCNN1G, INPP1, DUSP4, MAPK6,
AMHR2, REM1, AMPD3, GHR, PRKAG2, TNS2, RHOBTB3, EIF2AK4, HSFX2, KSR1, GAPVD1, CDK16, PLCH1, TBCK, LRRC23, NIN, KCNIP4, ASB2, ABHD12, SH3PXD2A, ASB16, SNX8, STK16, PEX11A, PRKAG3,
DUSP14, CLDN11, ESPL1, PPM1K, EXOC6B, CAMKK1, PKN3, HUS1B, PPP5C, CDC25C, IMP4, CDKN3, TONSL, ASB7, MYL9, MYBPC2, IRAK2, RNF40, BLK, STK17A, REM2, EFCAB9, PHKG1, FBXL13, SOD2,
CDK8, HSD17B4, A1BG-AS1, TMEM37, PDE6G, ANKRD20A1, PRKG2, PRKACA, DSTYK, MYL1, NCALD, ATP8B1, CHEK2, EPHB3, SLC2A8, SNX7, ILK, JAK1, NFKBIE, BOLA2B, TBC1D2, H6PD, CAMK2A, CDK6, RAD23B,
HNRNPA1, PPP2R2A, CDC7, MERTK, TPTE2, RAC1, KSR2, PHKG2, CDK10, ITGA1, ANKRD39, DNAJA4, WEE1, MAP3K11, TRPA1, HDAC5, DICER1, TNNC1, ATP10A, CCNA1, CDK1, ZCRB1, RNPEPL1, ASB15, EPHA5,
GPR26, ABCB6, PTEN, TESC, BRSK2, ATP2A2, PRKG1, RRAD, LRRK1, DNAL1, FYN, NUDT12, MAP2K5, ARRDC4, RND3, MAPK11, GPR78, PKMYT1, ARL1, CCNE2, PIK3CG, ROS1, OCM2, NFKB1, PIK3CA,
PPP1CC, TYK2, CSNK2A3, CDC42BPG, DUSP26, ACER1, SCFD2, HPCA, GPD1, SYK, RPL15, ANKEF1, CCNG1, RAC2, GRID2IP, TXK, NCS1, LIMK2, NUAK2, INHA, PPP1R12B, RHEB, PRKACB, ASB5, KCNIP2,
ATP8B4, MAPK3, CAMK1, INHBA, MRAS, ARL16, MAPK15, HSF1, MIB2, ATP6AP2, CAB39, DUSP1, CALML3, ANKS6, FER, MAPK10, CALM3, CDK7, IRAK4, ANKRD28, WDR70, SLC12A7, PIK3C3, TBC1D30, RIPK1,
MAP3K10, ARL8B, ANKS1A, PTPDC1, PRKCI, NAT8, PPM1L, PCP4L1, FBXL16, CIB3, ARRDC3, AK2, GNAT3, ASB9, CDK9, MELTF, HDAC10, LRGUK, ROCK1, OASL, DUSP16, MYL10, AIF1, LRRIQ1, CDC42BPA,
BOLA2, OXSR1, FBXO39, FBXL9P, CAB39L, ANKRD36B, ASB4, RBM3, RAP2C, PAK3, CALML4, ANKRD9, TRIP12, LRRIQ3, PPIH, ABL2, KANK2, LRRC9, CAMK1D, FBXL12, RALB, YWHAZ, SEPTIN12, ATP8B2, RRAS,
DCUN1D4, TNNC2, PSMD10, STK32C, PBK, DUSP18, RABGEF1, KCNIP3, TRA2A, WDR90, TPCN1, CYP26A1, CAT, CDK2, NME8, SEPTIN9, ARL4A, MAP3K3, PAK1, NTRK1, EFCAB13, TMEM130, PPP2R2C, AANAT, STK26,
MRAP, GRIK4, FBXL14, PDPK1, MYO3B, ARF4, DDX4, TNNI3K, IL1A, PKN2, MBIP, RAB4A, CFC1, CHUK, MAGEB5, AHI1, PPP2R5A, TAF9B, NDUFS4, ASB13, ARL17B, PIK3C2G, INSR, PPP2R5C, UBL4B,
ANKRD55, SPTLC3, DUSP23, CFAP52, FBXL19, MAP2K2, AIF1L, HIP1, HDAC8, LTK, STRADB, NUP37, ANKLE1, DIRAS1, SLC2A6, CDC42, RAD23A, GDNF, EPHB2, DNAJC10, ITK, PPM1D, MAPK7, GAS7, FTHL17,
ASB14, UGGT2, RIPK2, PAFAH2, PPEF2, RIPK3, GSK3B, DUSP8, CDC25A, ARL13B, PDP2, FANCG, RERGL, YTHDF1, EPHB6, FGR, UBL4A, ANKRD27, STK35, TEC, ARF1, CETN3, MAP2K4, NEK7, TSKU,
MAPK4, ANKRD23, GPD1L, SLF1, STK33, ARHGAP33, ADA2, IKBKB, ADAMTSL3, CHEK1, CALB2, ESPN, RAB25, RASL11B, ROR2, NEK6, PRKAR2A, GAK, SPATA21, GRTP1, ARL9, ANKS3, ANKRD66, HPCAL1, ANKRD29,
TAB1, CALML5, ANKRD1, RIOK2, SRSF10, EXOC6, WDR45, ACVR1C, BRAF, RND2, ZFP37, POLH, PPM1E, NAP1L3, MST1R, RAF1, ANKRD60, YWHAE, RAD9B, ZAP70, NKPD1, ANKRD24, CCNI, RHOC, USP6,
TSSK2, TXNIP, EFL1, ATP11C, PPP2R5D, GUCA1B, PI4KB, ANKRD20A2P, SELENOP, CCNF, PPP3R2, SPO11, EPHA6, ZNF521, EIF2AK1, PLA2G4F, STXBP3, RAB4B, ANKRD7, CYP46A1, DRC8, GABPB2, CIB1, ASZ1, FBXL7,
STK32A, PDE6C, FBXO42, AKT2, PVALB, PLCL1, RIMS3, RORA, CABP5, RRAS2, SUOX, ACSM2A, RAB42, TRRAP, DIRAS2, RACK1, ARL8A, CPLANE2, FANCA, CDC42BPB, PPP1R12A, LRRC43, WDR45B, BOLL, CCNB1,
ASB8, NAP1L2, PPM1N, PDIK1L, ARHGAP26, RAB2A, CHP2, SOX5, PPM1A, CSNK1A1L, TP53RK, ATP1A3, CAMK2D, CNTRL, STK24, KANK4, ANKRD20A4P, CABP1, CASKIN1, MATK, KLHDC9, ATP11A, ERAS, KLHDC1, NOX4,
CSNK2A2, RFXANK, PIGK, RASD1, DUSP9, SNX30, FBXL22, HSD17B6, PPP2R5B, DUSP10, CDK20, PPP5D1P, ANKRD26, ATP1A2, CETN2, RASAL2, AKT1, NAP1L5, FBXL3, EFCAB6, RIT1, RHOBTB1, FBXL4, FANCC, HSFX1,
PIK3CB, KDM2A, ACVR2A, YWHAB, TMEM163, RAB12, DUSP21, RAB3IP, TNS3, CCNJL, TEN1-CDK3, MAP3K2, INHBB, PRKN, ULK1, PRKCH, PRC1, ABCC6, VSNL1, PRKACG, MYL6B, MAGEA2, SSH2, RAD17, FEM1A,
ANKHD1, RAB3IL1, ABTB1, ARL11, EPHA3, RBM34
